microRNA set: GO0042993 positive regulation of transcription factor import into nucleus
Species: Rattus norvegicus
Database: miEAA, miRWalk GO mature

microRNAs (1):
- rno-miR-23b-3p
